protein kinase complex
Homo sapiens, Harmonizome dataset COMPARTMENTS Text-mining Protein Localization Evidence Scores

A protein complex which is capable of protein kinase activity. (Gene Ontology, GO_1902911)

Set type: cellular component
Association: protein-cellular component associations from automated text-mining of biomedical literature
Measurement: association by text-mining

Genes (515):
CDK2, CDK4, CDK7, CDK6, CCND1, CDK1, CDKN1A, CDK9, CCNK, CDK12, CCNA2, CCND3, CDKN1B, TGFB1, JAG2, CDK13, CCNB1, CCND2, TGFBR1, CDC25A, CCNT1, TGFBR2, CCNE2, NSMF, CCNB2,
HEXIM1, CCNE1, ACVR1B, AK6, CCNH, GTF2H4, SMAD2, CDKN2A, BRD4, SUPT5H, ZNF512, SMAD4, TAT, RB1, SMAD7, H2BC9, H2BC18, H2BC26, H2BC5, H2BC7, H2BC4, AFF4, H2BC1, CCNT2, LARP7,
CHD8, HEXIM2, CDKN2B, ERCC2, SLK, PROCA1, TP53, SUPT4H1, SETD2, H3-3B, H3-3A, H3-7, CDC20, CHEK1, MEPCE, CDK8, SERPINE1, ELL2, SMAD3, CCNA1, ELL, PLK1, AFF1, MLLT1, ZFYVE9,
ATM, ACVR1C, MPHOSPH8, FANCI, TGFB2, MNAT1, RELA, INCA1, TGFB3, WEE1, SMAD6, AUNIP, IKBKB, GTF2H5, CDC37, SKI, AFF3, TAF7, CDKN1C, SMURF1, MAP3K13, HMGA1, RUNX1, HECW1, CKS2,
SKP2, FBXO5, MASTL, PRKDC, ID1, BRD2, PCNA, IKBKG, ZFYVE16, INSR, SUPT6H, DOT1L, GPS2, SMAD9, ODAD3, PMEPA1, POLR2A, NFKBIA, SMAD5, CELF1, BICRA, CDC25C, FANCD2, ALK, ZC3HC1,
XRCC6, E2F4, BRCA1, MLLT3, HRAS, TSPYL2, CIITA, KAT2B, RNGTT, NUAK2, CCNC, ATR, TRIM3, PPM1B, GMNN, PPP1R10P1, BMPR1A, INS, BCL11B, AKT1, CDT1, MED26, SERTAD1, AFF2, CD4,
AMHR2, ELL3, RIPK1, DCLRE1C, NFKBIB, GTF2E1, CDC25B, PPM1A, NFATC1, ACVR1, CC2D1A, TRAF6, BCL10, GSK3B, CDC6, CIB1, PRDX6, TNF, CDC27, RNF20, BRDT, MAP3K12, E2F1, HSPA4, FBXO43,
HNRNPDL, NSD3, FOXH1, SNW1, NSG2, ERCC5, MALT1, STK4, PRP4K, TRIP6, XRCC4, AKAP8, TLK1, TOX3, HNRNPC, MAP4K5, IWS1, XRCC5, CDKN2D, MAP3K20, ATP23, STK11, ASH1L, MDFI, PRKAB2,
H4C6, H4C2, H4C12, H4C1, H4C9, H4C8, H4C5, H4C3, H4C11, H4C14, H4C4, H4C15, H4C13, H4C16, PRKD3, CHUK, PSMB5, FKBP1A, NFKBIE, SMURF2, AIRE, HIC2, BRD3, REL, PRDM14,
CAB39, B4GALT1, CAMK1D, PTTG1, ESPL1, AJUBA, GRN, GTF2B, BTG2, IDE, PRKAB1, ISYNA1, JUNB, ENG, DEFA1B, ID2, GTF2F1, TEF, HDAC7, DEFA1, CSTF1, CDK11A, UBE2N, SSU72, PSMD14,
SP3, TBK1, RELB, SETD1A, LMO2, FCGR2B, RAPGEF3, TNFRSF1A, DYRK1A, TRAF5, MARK2, NELFA, FNIP2, CIRBP, FNIP1, GTF2H1, FBXO11, PLK4, DTNBP1, RBM23, ILF3, ACVR2A, HK2, CLU, EEF1G,
PPP1R10, PTGS2, JMJD6, ELP3, CCN2, GTF2H3, LIG4, IL1B, MAP3K7, SLC5A5, TBP, RECQL4, MTNAP1, SMYD3, PCF11, ABL1, RNF31, MC5R, CRBN, TMEM51, NHEJ1, KLF9, CYFIP2, NPM1, TANK,
PPM1G, POLDIP3, IKBKE, NUP133, MYOD1, KMT5C, KAT2A, TRAF2, WDR82, IRF3, CBX8, TNIP1, WRN, DEAF1, RPS6KA5, HIPK3, SUMO3, TNFAIP3, HSF1, FOS, GNRHR, SORBS2, EME1, STRADA, HTATIP2,
MAP3K8, SIK2, PEDS1, PRSS58, SUMO2, HSP90AA1, APOBEC3C, RARG, APEX1, LTBR, FGFR3, PRKAG2, BCOR, NSD2, MAP3K3, SOS2, MAP3K1, ATIC, SIVA1, MAP4K1, KMT2A, GNA15, EIF4EBP1, MED23, RBCK1,
GNA11, GRB14, CARD11, ERC1, NUTM1, EDARADD, PCLAF, IRAK4, ELP1, RECQL, RIPK2, PPP4R1, SHARPIN, TRADD, PEDS1-UBE2V1, BIRC2, PYCR1, ERBB2, MYD88, TRAPPC9, JUN, TAB2, PRDM2, FLCN, XIAP,
CLCN3, ADK, H2AX, SORBS1, TRAF1, TRAF3, UBE2D3, CUEDC2, RRAS, RIGI, AXIN1, CARD14, MAP3K11, CASP8, NLRP4, IRAK1, FOXM1, PIAS4, PDPK1, MTA1, TRPC4AP, SMARCA2, CD40, PKN1, BCL2L1,
HDAC5, ZBTB17, APC, BATF, ZNF10, PDIA3, CAMKK2, CYLD, NUCLEOLIN, PRSS1, PRKN, PAK1, TPT1, MINDY3, MATK, CBL, TPO, TRIO, UBD, TRAF3IP2, MIB2, FOXG1, PRSS3, FCGR2A, CALM3,
CALM1, CALM2, CEBPB, JUND, MUS81, IRF7, NLRC5, POLI, HOMER3, BIRC3, TAX1BP1, NR5A1, OPTN, TLR4, PTEN, IMMT, MECOM, IL7R, AMD1, TNIK, MDC1, HDAC2, DLG1, ICAM1, IRAK2,
ELN, EIF2AK4, LPP, ACAN, FCGR1A, ATG10, ISG15, CMA1, CNTLN, IRS1, CARD17P, RPTOR, FAF1, RPS6KA1, PRL, IGF1, GADD45A, TRAF4, FBN1, CXADR, NOD1, EGFR, MYC, UNG, MAP4K4,
CSH1, CAMK2B, MMP9, GLI1, RARS1, PARD6A, MAP4K2, LEPR, AICDA, MCM7, CSH2, LRP2, ROCK1P1, BMP4, FYN, CD40LG, DNM1L, IL10, HDAC3, MAVS, PDHX, GBP1, WNT1, PIK3C3, BRCA2,
LCK, MTOR, NCOA3, UBE2K, RGS16, CD59, PRKD1, MAPK14, ZYX, SRSF1, CARD9, WRNIP1, TNFSF10, ZHX2, FOXC2
